Organism: Mus musculus
Source: CellMarker 2.0
Tissue: Liver
Condition: Hepatocellular Cancer

Marker genes (1):
- Krt19 (keratin 19): experiment (PMID 34588223)

Cell type: Ductal cell, Liver, Hepatocellular Cancer
Cell Ontology: CL:0002079
Papers: Lineage tracing and single-cell analysis reveal proliferative Prom1+ tumour-propagating cells and their dynamic cellular transition during liver cancer progression. Gut 2021 (PMID 34588223)
